Gene list: ZNF397
Species: Homo sapiens
Database: Enrichr library BioPlex 2017
Set type: proteins that physically interact with the named protein or belong to its complex
Resource: http://bioplex.hms.harvard.edu/

Genes (30):
- COP1 (COP1 E3 ubiquitin ligase)
- FAM91A1 (family with sequence similarity 91 member A1)
- PGBD1 (piggyBac transposable element derived 1)
- RGS3 (regulator of G protein signaling 3)
- SCAND1 (SCAN domain containing 1)
- SNX1 (sorting nexin 1)
- STK40 (serine/threonine kinase 40)
- WDR11 (WD repeat domain 11)
- YWHAG (tyrosine 3-monooxygenase/tryptophan 5-monooxygenase activation protein gamma)
- YWHAZ (tyrosine 3-monooxygenase/tryptophan 5-monooxygenase activation protein zeta)
- ZKSCAN1 (zinc finger with KRAB and SCAN domains 1)
- ZKSCAN3 (zinc finger with KRAB and SCAN domains 3)
- ZKSCAN4 (zinc finger with KRAB and SCAN domains 4)
- ZKSCAN8 (zinc finger with KRAB and SCAN domains 8)
- ZNF174 (zinc finger protein 174)
- ZNF197 (zinc finger protein 197)
- ZNF213 (zinc finger protein 213)
- ZNF232 (zinc finger protein 232)
- ZNF24 (zinc finger protein 24)
- ZNF263 (zinc finger protein 263)
- ZNF394 (zinc finger protein 394)
- ZNF444 (zinc finger protein 444)
- ZNF446 (zinc finger protein 446)
- ZNF483 (zinc finger protein 483)
- ZNF496 (zinc finger protein 496)
- ZNF500 (zinc finger protein 500)
- ZSCAN20 (zinc finger and SCAN domain containing 20)
- ZSCAN21 (zinc finger and SCAN domain containing 21)
- ZSCAN30 (zinc finger and SCAN domain containing 30)
- ZSCAN32 (zinc finger and SCAN domain containing 32)
